Set: protein transport along microtubule (GO:0098840)
Species: Caenorhabditis elegans
Database: WormEnrichr library GO Biological Process GeneRIF Predicted zscore
Set type: genes predicted for the term from their co-expression with genes already linked to it

Genes (200):
sul-2, dop-2, exp-2, ida-1, T13A10.2, cls-3, F54E4.3, glr-5, Y97E10C.1, sad-1, rab-3, mpz-1, amt-3, npr-2, bug-1, VM106R.1, zig-5, sipa-1, arrd-6, F10E7.9, F32B5.7, lge-1, nhr-40, clh-2, pde-3,
apt-9, nrx-1, glb-25, olrn-1, marc-5, unc-41, jip-1, ZK265.7, miz-1, aex-3, prhg-1, kcnl-3, unc-7, daf-37, cpna-5, ndrr-2, che-12, twk-2, lgc-39, seb-3, unc-13, nlr-1, ckr-2, T28D6.5, madd-4,
egl-2, Y73F8A.5, glc-3, tag-180, plx-2, cha-1, F57C7.4, Y67A10A.7, eat-4, daf-5, F20D6.8, frm-8, gbb-1, H01G02.3, Y64G10A.7, ckk-1, kvs-2, dyn-1, ags-3, mgl-3, ctbp-1, cah-6, ssr-2, pdfr-1, F33G12.6,
cest-19, ptl-1, H10E21.5, nep-11, dgk-5, snn-1, lgc-46, pdf-1, Y54G2A.26, C29H12.6, daf-19, unc-77, pdl-1, R10F2.5, zfp-1, unc-18, acy-2, kcnl-1, arcp-1, tbc-16, unc-119, dmsr-8, rgs-1, drn-1, unc-2,
flp-1, nrsn-1, gar-2, rga-6, ubc-17, rbf-1, qui-1, nhr-157, M03C11.1, npr-3, max-1, tbc-8, nssp-70, lgc-56, kvs-3, cla-1, jnk-1, sol-1, M02E1.1, Y106G6G.2, W05H12.1, snt-3, trk-1, pde-1, cfi-1,
rpy-1, npr-7, snt-4, syd-1, tmem-132, sue-1, F25E5.16, abts-3, klc-2, DH11.5, nep-26, unc-80, srsy-2, unc-10, trp-2, F54C9.7, nca-2, cab-1, K05F1.6, unc-108, rimb-1, C03H5.6, nep-21, unc-73, cmk-1,
ZK287.1, gpcp-1, nhl-3, unc-31, ncx-4, K09F5.6, F54G2.1, glr-1, glb-24, unc-9, arrd-17, unc-103, dop-5, tyra-3, gar-1, cah-2, unc-79, ZC581.9, rhgf-1, unc-1, fmil-1, slo-1, F28E10.1, grk-1, cal-4,
dgk-1, mapk-15, cdka-1, ccb-1, lad-2, dop-1, nhr-1, unc-36, W03G11.4, T28D6.4, ceh-24, mfsd-6, clip-1, rgs-6, Y97E10AR.1, pitp-1, unc-14, dmsr-6, ptp-3, pll-1, pghm-1, ilcr-1, gpa-7, zag-1, dgk-3
